Organism: Homo sapiens
Source: RegNetwork

Targets (13):
BTK, CDC6, CDK1, CR2, DSP, E2F1, E2F2, E2F4, PML, RBL1, SP100, TP53, UBE2E3

Regulator: ARID3A (AT-rich interaction domain 3A)
